GTP 3',8'-cyclase activity
Homo sapiens, Gene Ontology annotations

Catalysis of the reaction: GTP=(8S)-3',8-cyclo-7,8-dihydroguanosine 5'-triphosphate.

Identifier: GO:0061798
Parent terms: is a carbon-carbon lyase activity
Aspect: molecular function
Evidence codes: EXP inferred from experiment; IBA biological aspect of ancestor; IDA direct assay; IEA electronic annotation; IMP mutant phenotype

Genes annotated directly (1):
- MOCS1 (molybdenum cofactor synthesis 1): enables, IMP PMID:15180982; EXP PMID:31996372; IDA PMID:31996372; IEA; 1 more
